Phenotype: resistance to chemicals: normal (nystatin)
Species: Candida albicans SC5314
Database: Candida Genome Database phenotype annotations
Parent terms: is a resistance to chemicals: normal

Genes whose perturbation gives this phenotype (2):
- PMT1 (dolichyl-phosphate-mannose-protein mannosyltransferase): null, homozygous diploid, classical genetics PMID:9694829; null, heterozygous diploid, classical genetics PMID:9694829
- PMT6 (dolichyl-phosphate-mannose-protein mannosyltransferase): null, homozygous diploid, classical genetics PMID:10809683
